Organism: Homo sapiens
Source: miEAA, GO Annotations indirect mature

microRNAs (6):
- hsa-miR-8085
- hsa-let-7b-5p
- hsa-miR-6731-5p
- hsa-miR-10b-5p
- hsa-miR-615-3p
- hsa-miR-5192

microRNA set: dihydrolipoyllysine-residue acetyltransferase activity (GO:0004742)
